# GOBP_POSITIVE_REGULATION_OF_GLIAL_CELL_PROLIFERATION

Organism: Homo sapiens
Source: MSigDB 2026.2.Hs, GO biological process

positive regulation of glial cell proliferation

Members (17):
E2F1, GFAP, IL1B, IL6, LTA, LYN, MIR125B1, MIR221, MIR222, MYB, PLAG1, PPP1CC, PRKCH, PRKCI, SLC7A5, TNF, TSPO

Exact source: GO:0060252
